Organism: Bos taurus
Source: Gene Ontology annotations
Aspect: molecular function
Evidence codes: IBA biological aspect of ancestor; IEA electronic annotation

Genes annotated directly (2):
- DGAT1 (diacylglycerol O-acyltransferase 1): enables, IEA
- AWAT1 (acyl-CoA wax alcohol acyltransferase 1): enables, IBA

GO term: long-chain-alcohol O-fatty-acyltransferase activity
Catalysis of the reaction: a long-chain-alcohol + acyl-CoA = a long-chain ester + CoA.
Identifier: GO:0047196
Synonyms: wax ester synthase activity
Parent terms: is a acyltransferase activity, transferring groups other than amino-acyl groups
